Phenotype: synaptic remodeling variant
Species: Caenorhabditis elegans
Database: WormBase phenotype annotations
Description: The polarity reversal process by which synaptic components are removed from one side of the synapse and then reformed on the opposite cell does not occur or occurs in a different manner than in controls. In C. elegans, at the end of the L1 stage, the DD neurons undergo a complete polarity reversal such that the ventral synapses disappear and new synapses are formed on opposing dorsal body muscles.
Identifier: WBPhenotype:0002232
Parent terms: is a synaptogenesis variant

Genes whose perturbation gives this phenotype (7):
- hbl-1 (C2H2-type domain-containing protein;Hunchback-like protein): (allele) WBPaper00040787
- lin-14 (Protein lin-14): (allele) WBPaper00005543
- myrf-1 (Myelin regulatory factor homolog 1, N-terminal): (allele) WBPaper00051143
- nab-1 (Neurabin-1): (allele) WBPaper00028874
- oig-1 (Immunoglobulin domain-containing protein oig-1): (allele) WBPaper00048563
- syd-1 (Rho GTPase-activating protein syd-1): (allele) WBPaper00005543
- unc-55 (Nuclear hormone receptor unc-55): (allele) WBPaper00040787
